Gene set: Downstream signaling of activated FGFR3
Species: Homo sapiens
Database: Harmonizome dataset Reactome Pathways 2024
Link: https://reactome.org/PathwayBrowser/#/R-HSA-5654708
Set type: pathway
Association: protein-pathway associations from curated pathways
Measurement: association by literature curation

Genes (25):
KRAS FGF17 HRAS PTPN11 PIK3CA FGF20 FRS2 SOS1 FGF23 GAB1 FGF4 FGF16 FGF18 NRAS FGF9 FGF2 FGF1 PLCG1 FGFR3 FGF8 FRS3 FGF5 GRB2 PIK3R1 SHC1
